adenosine metabolic process (GO:0046085)
Homo sapiens, miEAA, GO Annotations indirect mature

microRNAs (107):
- hsa-let-7b-5p
- hsa-miR-1-3p
- hsa-miR-1200
- hsa-miR-124-3p
- hsa-miR-125a-3p
- hsa-miR-1271-3p
- hsa-miR-1295a
- hsa-miR-140-5p
- hsa-miR-1914-5p
- hsa-miR-193b-3p
- hsa-miR-1976
- hsa-miR-206
- hsa-miR-21-5p
- hsa-miR-214-5p
- hsa-miR-223-5p
- hsa-miR-23a-5p
- hsa-miR-23b-5p
- hsa-miR-24-3p
- hsa-miR-297
- hsa-miR-30a-5p
- hsa-miR-3116
- hsa-miR-3148
- hsa-miR-3176
- hsa-miR-320a-3p
- hsa-miR-320b
- hsa-miR-320c
- hsa-miR-320d
- hsa-miR-320e
- hsa-miR-335-5p
- hsa-miR-34a-5p
- hsa-miR-3663-5p
- hsa-miR-3672
- hsa-miR-375-3p
- hsa-miR-3922-3p
- hsa-miR-3926
- hsa-miR-3934-5p
- hsa-miR-3973
- hsa-miR-4279
- hsa-miR-4284
- hsa-miR-4324
- hsa-miR-4421
- hsa-miR-4429
- hsa-miR-4438
- hsa-miR-4454
- hsa-miR-4477b
- hsa-miR-4485-5p
- hsa-miR-4524a-3p
- hsa-miR-4524b-3p
- hsa-miR-4537
- hsa-miR-455-5p
- hsa-miR-4709-5p
- hsa-miR-4722-3p
- hsa-miR-4731-5p
- hsa-miR-484
- hsa-miR-498-5p
- hsa-miR-5089-5p
- hsa-miR-511-3p
- hsa-miR-5197-5p
- hsa-miR-539-5p
- hsa-miR-544b
- hsa-miR-548l
- hsa-miR-548s
- hsa-miR-550a-3-5p
- hsa-miR-550a-5p
- hsa-miR-550b-2-5p
- hsa-miR-5571-5p
- hsa-miR-567
- hsa-miR-5699-3p
- hsa-miR-574-5p
- hsa-miR-613
- hsa-miR-6131
- hsa-miR-619-5p
- hsa-miR-637
- hsa-miR-6504-3p
- hsa-miR-6506-5p
- hsa-miR-651-3p
- hsa-miR-6514-3p
- hsa-miR-660-3p
- hsa-miR-661
- hsa-miR-6727-3p
- hsa-miR-6729-3p
- hsa-miR-6746-3p
- hsa-miR-6747-3p
- hsa-miR-6751-5p
- hsa-miR-6752-3p
- hsa-miR-6752-5p
- hsa-miR-6778-3p
- hsa-miR-6791-3p
- hsa-miR-6803-5p
- hsa-miR-6811-3p
- hsa-miR-6829-3p
- hsa-miR-6835-5p
- hsa-miR-6836-3p
- hsa-miR-6842-5p
- hsa-miR-6843-3p
- hsa-miR-6848-3p
- hsa-miR-6864-3p
- hsa-miR-6869-5p
- hsa-miR-6881-5p
- hsa-miR-6889-3p
- hsa-miR-6894-3p
- hsa-miR-7110-5p
- hsa-miR-7151-3p
- hsa-miR-764
- hsa-miR-7856-5p
- hsa-miR-7977
- hsa-miR-98-5p
